# Acute biphenotypic leukemia

Organism: Homo sapiens
Source: Enrichr library DisGeNET
Set type: genes associated with a disease
Resource: https://www.disgenet.org

Genes (32):
- KMT2A (lysine methyltransferase 2A)
- HOXA9 (homeobox A9)
- PSMB6 (proteasome 20S subunit beta 6)
- NUP98 (nucleoporin 98 and 96 precursor)
- BCR (BCR activator of RhoGEF and GTPase)
- CD79A (CD79a molecule)
- ERG (ETS transcription factor ERG)
- IGH (immunoglobulin heavy locus)
- SLC3A2 (solute carrier family 3 member 2)
- COMMD3-BMI1 (COMMD3-BMI1 readthrough)
- DNASE1 (deoxyribonuclease 1)
- CT45A2 (cancer/testis antigen family 45 member A2)
- FLT3 (fms related receptor tyrosine kinase 3)
- BMI1 (BMI1 proto-oncogene, polycomb ring finger)
- YY1 (YY1 transcription factor)
- ETV6 (ETS variant transcription factor 6)
- NCOA2 (nuclear receptor coactivator 2)
- CD34 (CD34 molecule)
- TRBV20OR9-2 (T cell receptor beta variable 20/OR9-2 (non-functional))
- OPN1SW (opsin 1, short wave sensitive)
- KMT2B (lysine methyltransferase 2B)
- MOGS (mannosyl-oligosaccharide glucosidase)
- KMT2D (lysine methyltransferase 2D)
- DLL1 (delta like canonical Notch ligand 1)
- IGFBP7 (insulin like growth factor binding protein 7)
- MTTP (microsomal triglyceride transfer protein)
- BAALC (BAALC binder of MAP3K1 and KLF4)
- WT1 (WT1 transcription factor)
- KAT6A (lysine acetyltransferase 6A)
- ABCB1 (ATP binding cassette subfamily B member 1)
- CCNA1 (cyclin A1)
- ABL1 (ABL proto-oncogene 1, non-receptor tyrosine kinase)
